reduced number of teeth
Homo sapiens, Harmonizome dataset GWASdb SNP-Phenotype Associations

The presence of a reduced number of teeth as in Hypodontia or as in Anodontia. (Human Phenotype Ontology, HP_0009804)

Link: http://jjwanglab.org/gwasdb/gwasdb2/gwasdb2/go_trait/HP:0009804
Set type: phenotype
Association: gene-phenotype associations by manual GWAS curation
Measurement: genetic association by data aggregation from genome-wide association and other genetic association studies

Genes (21):
THSD7B GRIN2B MAP3K9 DLGAP1 ERBB2 LUZP2 AK9 OFCC1 SMTNL2 GRIK4 DTX3L APOLD1 ZBTB24 THBS4 SAMSN1 TBC1D10C DPYD P2RX4 RBFOX1 FAM162A TEAD1
